# cis assembly of pre-catalytic spliceosome

Organism: Arabidopsis thaliana
Source: Gene Ontology annotations
Aspect: biological process
Evidence codes: TAS traceable author statement

Assembly of a spliceosomal complex containing the intact pre-mRNA and all of the spliceosomal snRNPs. This occurs when the tri-snRNP associates with the pre-mRNA and associated snRNPs in an ATP-dependent manner.

Genes annotated directly (1):
- U2B'' (U2 small nuclear ribonucleoprotein B): acts upstream of or within, TAS PMID:10397766

Identifier: GO:0000354
Parent terms: is a protein-RNA complex assembly; part of spliceosomal complex assembly; part of mRNA cis splicing, via spliceosome
